ABalaappap
Caenorhabditis elegans, Alliance of Genome Resources curated wild-type expression

embryonic cell

Identifier: WBbt:0006287
Parent terms: is a embryonic cell

Genes expressed here (3):
- ceh-28 (Homeobox protein ceh-28): (Nematoda Life Stage, in situ reporter) PMID:18161854
- egl-18 (Putative transcription factor egl-18): (Nematoda Life Stage, in situ reporter) PMID:11532911
- elt-6 (Transcription factor elt-6): (Nematoda Life Stage, in situ reporter) PMID:11532911
